Organism: Homo sapiens
Source: Harmonizome dataset HuGE Navigator Gene-Phenotype Associations
Set type: phenotype
Association: gene-phenotype associations by automated GWAS curation
Measurement: genetic association by text-mining

Genes (8):
SDHC SDHD SDHB RET KRAS HRAS NRAS VHL

Set: Multiple Endocrine Neoplasia Type 2a
An autosomal dominant disease characterized by medullary carcinoma of the thyroid, pheochromocytoma, hyperparathyroidism, and occasionally cutaneous lichen amyloidosis. (Human Disease Ontology, DOID_0050430)
